Neural Crest
Mus musculus, miEAA, miRWalk Organs mature

microRNAs (2):
- mmu-miR-145a-5p
- mmu-miR-143-3p
